microRNA set: negative regulation of interleukin-1 beta production (GO:0032691)
Species: Mus musculus
Database: miEAA, GO Annotations mature

microRNAs (5):
mmu-miR-155-5p, mmu-miR-181a-5p, mmu-miR-195a-5p, mmu-miR-467b-5p, mmu-miR-487b-3p
